Organism: Mus musculus
Source: miEAA, GO Annotations indirect mature

microRNAs (1):
mmu-miR-122-5p

microRNA set: uroporphyrinogen decarboxylase activity (GO:0004853)
